Gene list: RRP1
Species: Saccharomyces cerevisiae
Database: YeastEnrichr library PPI Hubs BioGRID 2018
Set type: interaction partners of the named gene

Genes (89):
CCT4, KIN28, TOM1, RAD5, SSF1, RFC5, HRK1, SSB2, URB1, MAK11, CIN4, YTM1, DAP1, NOP2, HMT1, MAK16, EST1, ULP2, RPL3, DRS1, NIP7, TIF6, DBP10, ATG42, BRX1,
ACE2, SCC4, RRP14, RRP15, MAK21, GYP6, NOP4, BPL1, NOP7, MKK1, BCK1, CRM1, ROM2, EBP2, DHH1, RLP24, TFC6, RRP5, CKA2, SET3, SPT5, NSA2, NOP16, RLP7, ORC1,
MMS22, ERP2, CIC1, NOC2, PRP43, BUD3, ERB1, GLC7, YRB2, RPF2, ALT2, RPC82, RPL30, CIR1, LOC1, RPL32, HAS1, FRK1, RPL5, RPF1, RPL25, RPL28, NOG1, GIS2, ART5,
YEF3, RPS3, VAM6, NSA1, FKH1, RPL27A, RPL17A, BFR1, GUT1, RRP1, NOP15, CSM3, SPB4, NOC4
